circadian sleep/wake cycle
Danio rerio, ZFIN single-gene phenotypes, by affected structure or process

The cycle from wakefulness through an orderly succession of sleep states and stages that occurs on an approximately 24 hour rhythm.

Identifier: GO:0042745
Parent terms: is a circadian behavior
Child terms with annotated genes: circadian sleep/wake cycle process (9)
Aspect: biological process

Genes whose perturbation gives this phenotype (1):
- katnal2 (katanin p60 subunit A like 2): (decreased process quality) katnal2<zf3701/zf3701> ZDB-PUB-220813-3

Further genes annotated to more specific terms (9):
- aanat2 (aralkylamine N-acetyltransferase 2)
- dbh (dopamine beta-hydroxylase (dopamine beta-monooxygenase))
- hcrtr2 (hypocretin receptor 2)
- ints1 (integrator complex subunit 1)
- kcnh4a (potassium voltage-gated channel subfamily H member 4a)
- npy (neuropeptide Y)
- nr3c2 (nuclear receptor subfamily 3, group C, member 2)
- pigq (phosphatidylinositol glycan anchor biosynthesis, class Q)
- pitpnc1a (phosphatidylinositol transfer protein cytoplasmic 1a)
